Organism: Homo sapiens
Source: Enrichr library TRRUST Transcription Factors 2019
Set type: curated targets of a transcription factor
Resource: https://www.grnpedia.org/trrust/

Genes (9):
- CYP19A1 (cytochrome P450 family 19 subfamily A member 1)
- CYP17A1 (cytochrome P450 family 17 subfamily A member 1)
- SERPINC1 (serpin family C member 1)
- APOC3 (apolipoprotein C3)
- APOA2 (apolipoprotein A2)
- DR1 (down-regulator of transcription 1)
- LHCGR (luteinizing hormone/choriogonadotropin receptor)
- APOB (apolipoprotein B)
- MTTP (microsomal triglyceride transfer protein)

Gene set: NR2F1 human
